Organism: Schizosaccharomyces pombe
Source: PomBase single-locus phenotype annotations

Genes whose perturbation gives this phenotype (6):
- hst4 (histone deacetylase, Sirtuin family, NAD-dependent Hst4): hst4delta (deletion, Other) PMID:18344406
- wee1 (protein kinase Wee1): wee1-50 (amino_acid_mutation, Not assayed or wild type, microscopy) PMID:1464318
- ned1 (lipin, phosphatidate phosphatase Ned1): ned1+ (wild_type, Overexpression, Other) PMID:12376568
- chk1 (protein kinase Chk1): chk1::ura4 (disruption, Not assayed or wild type, microscopy) PMID:8497322
- cdc2 (cyclin-dependent protein kinase Cdk1/Cdc2): cdc2-T167V (amino_acid_mutation, Not assayed or wild type, cell growth assay) PMID:3796591; cdc2-T167V (amino_acid_mutation, Not assayed or wild type, microscopy) PMID:3796591; cdc2-T167A (amino_acid_mutation, Not assayed or wild type, microscopy) PMID:3796591; 8 more
- nsk1 (Clp1-interacting, microtubule plus-end binding Nsk1): nsk1delta (deletion, Other) PMID:21965289

Further genes annotated to more specific terms (221):
acr1, adf1, alp4, alp5, alp7, arp3, atf1, atf21, atg11, atg7, bgs1, bir1, byr4, cdc1, cdc10, cdc13, cdc14, cdc15, cdc17, cdc18, cdc20, cdc22, cdc23, cdc24, cdc25,
cdc27, cdc28, cdc31, cdc45, cdc48, cdc5, cdc6, cdr1, cdr2, cds1, cdt1, cek1, cgs2, cig1, clp1, cmk2, cnd2, cpc2, crm1, cut1, cut15, cut2, cut20, cut23, cut3,
cut4, cut7, cut8, cut9, cwf15, dam1, dfp1, dhp1, dim1, dis1, dis2, dis3, dna2, dpb2, drc1, dre4, dsk2, ecl1, end4, erh1, eso1, fhl1, fin1, fkh1, fkh2,
fnx1, gaf1, gcn2, gle1, gtb1, hem13, hpz1, hsk1, hus5, imp1, ksg1, liz1, lsc1, lsg1, lsk1, mad2, mal3, mcb1, mcl1, mcm2, mcm3, mcm4, mcm5, mcm6, mcm7,
mcs2, mcs4, mei2, mei4, mes1, mip1, mis4, mog1, mpg1, mph1, mtf1, mts4, mzt1, nak1, nap1, nda2, nda3, noc3, nuc2, nuf2, oca2, orc1, orc2, orc4, orc5,
pas1, pat1, pcf1, pcf2, pcn1, pcr1, pfh1, pfs2, pgr1, pim1, plo1, pmh1, pmk1, pmp1, pob1, pol1, pop1, pop2, ppk18, prp1, prp12, prp2, prp31, prp4, prp5,
prr1, psc3, ptc4, puc1, rad21, rad50, rae1, rcd1, reb1, rep2, res1, rfc1, rgs1, rpn12, rpt2, rqh1, rst2, rum1, sak1, sal3, sam1, sar1, sbp1, sds21, sds22,
sec9, sfh1, shk1, sld3, smc5, smc6, snf21, snu66, sod1, spb70, spd1, spg1, spp1, spp2, srk1, srw1, ssp1, ssp2, ste11, ste20, stm1, sty1, suc1, swi6, tad3,
tbf1, tel2, tif1, tif211, tip41, top3, tor1, tor2, tsc1, tsc2, ubc11, ubc4, vam6, vps11, wat1, win1, wis1, wis4, wsp1, ypt5, zfs1

Phenotype: abnormally arrested mitotic cell cycle progression
A cellular process phenotype in which progression through the mitotic cell cycle is arrested under conditions where arrest does not normally occur.
Identifier: FYPO:0000502
Synonyms: abnormally arrested mitotic cell cycle; abnormally arrested mitotic cell cycle progression during vegetative growth; mitotic cell cycle abnormally arrested
Parent terms: is a abnormal mitotic cell cycle; is a abnormally arrested cell cycle progression; is a mitotic cell cycle arrest phenotype
Child terms with annotated genes: abnormal mitotic cell cycle arrest with replicated DNA (55); abnormal cell cycle arrest in mitotic M phase (53); inviable elongated mononucleate aseptate cell (46); abnormal cell cycle arrest in mitotic interphase (121); abnormal mitotic cell cycle arrest with unreplicated DNA (33); inviable after spore germination, without cell division, cell cycle arrest (20); mitotic cell cycle arrest before cell separation (15); abnormal mitotic cell cycle arrest with condensed chromosomes (14); arrested mitotic spindle elongation during anaphase B (2); abnormal cell cycle arrest at mitotic G2/M phase transition during glucose starvation (1)
